Organism: Homo sapiens
Source: miEAA, miRPathDB GO Biological process mature

microRNAs (61):
- hsa-miR-103a-3p
- hsa-miR-106a-5p
- hsa-miR-107
- hsa-miR-1233-5p
- hsa-miR-124-3p
- hsa-miR-125a-5p
- hsa-miR-125b-5p
- hsa-miR-126-3p
- hsa-miR-130a-3p
- hsa-miR-130b-3p
- hsa-miR-140-5p
- hsa-miR-144-3p
- hsa-miR-148a-3p
- hsa-miR-152-3p
- hsa-miR-155-5p
- hsa-miR-15a-5p
- hsa-miR-15b-5p
- hsa-miR-16-5p
- hsa-miR-17-5p
- hsa-miR-181a-5p
- hsa-miR-183-5p
- hsa-miR-185-5p
- hsa-miR-194-5p
- hsa-miR-195-5p
- hsa-miR-196b-5p
- hsa-miR-199a-5p
- hsa-miR-200c-3p
- hsa-miR-203a-3p
- hsa-miR-21-5p
- hsa-miR-22-3p
- hsa-miR-25-3p
- hsa-miR-27a-3p
- hsa-miR-29a-3p
- hsa-miR-29b-3p
- hsa-miR-31-5p
- hsa-miR-3175
- hsa-miR-3191-5p
- hsa-miR-32-5p
- hsa-miR-3201
- hsa-miR-329-5p
- hsa-miR-34a-3p
- hsa-miR-3658
- hsa-miR-424-5p
- hsa-miR-429
- hsa-miR-451a
- hsa-miR-4678
- hsa-miR-4700-5p
- hsa-miR-4791
- hsa-miR-497-5p
- hsa-miR-503-5p
- hsa-miR-574-3p
- hsa-miR-590-5p
- hsa-miR-625-3p
- hsa-miR-625-5p
- hsa-miR-630
- hsa-miR-663a
- hsa-miR-6732-5p
- hsa-miR-6838-5p
- hsa-miR-92a-3p
- hsa-miR-92b-3p
- hsa-miR-93-5p

microRNA set: negative regulation of protein phosphorylation
